lyase activity (GO:0016829)
Mus musculus, miEAA, GO Annotations indirect mature

microRNAs (7):
- mmu-miR-142a-3p
- mmu-miR-212-3p
- mmu-miR-216a-5p
- mmu-miR-216b-5p
- mmu-miR-26a-5p
- mmu-miR-290a-5p
- mmu-miR-292a-5p
